RFX3 (regulatory factor X3)
Homo sapiens, ChEA3 tissue library, hematopoietic

Content: genes co-expressed with the factor in samples of this tissue

Co-expressed genes (300):
RP11-574E24.3, RP11-109F19.1, RP11-782E2.2, PTP4A1P5, BRWD1P3, CTD-3216D2.4, CDCA4P2, RP11-774G5.1, PIN1P1, RP11-350G24.2, IL38, RP11-465K4.4, GAPDHP36, HSPE1P20, LL22NC03-84E4.13, RP11-95I19.2, RP11-187E13.3, SFR1, RARRES2P8, RP11-381O7.3, VN1R65P, RPL12P20, RP11-758I14.3, OFD1P8Y, RPUSD1,
RPEP6, SERBP1P4, RANBP3L, RP11-671E7.1, DUX4L4, CEP164, EIF4A2P5, VSX1, KAT6B, NPTX1, RP5-1170D6.1, WDR70, AC092580.1, RP11-1180F24.3, RP11-502F1.2, RAB9AP4, RP11-374M1.10, SALL4P2, SNHG28, ANKRD62P1, C1GALT1P1, MB21D2, AC092570.1, TECPR2, TDRP,
RBMY2FP, GTF2IP3, DROSHA, CLSPN, RPL29P23, AC108938.3, LAG3, AC083862.6, RP5-1097F14.1, MYMK, CDC14B, MTATP6P25, AC006960.5, WDR55, USP51, CALM1P2, OFD1P15Y, C20orf141, HEMK1, RP11-18M17.1, FLRT2, C1QL1P1, RP11-412B14.2, SLC25A1P3, RP3-412A9.12,
GOLGA2P11, NHLH2, C2orf69P1, AL662852.1, AL929561.1, BX248413.1, CR388407.1, CR547123.1, CR933783.1, SNX19P1, RP11-641C17.3, CXCL17, RP11-455G16.1, APBA1, GRPR, ETV5, NAPSA, MROH7, RP11-123N4.4, NPDC1, RP5-1099C19.2, CYCSP24, FOCAD, TMEM38A, NRM,
IGFL1, LMF1, AC069213.4, SSU72P6, RP11-200A13.2, CH17-124M20.1, AC129778.2, SH3YL1, MRFAP1, MYH4, DIS3, SERBP1P2, PHF7, VTI1B, FAM151A, IDE, TLE1P1, IRGC, OLIG3, LMOD2, BCAR3, RP11-644F5.10, FAM106A, PCDH17, ZNF396,
KAT14, ZBTB8A, LRRC37A14P, SYT15, SOX13, CCZ1B, TMPRSS4, FAM135B, TRIM60P9Y, CH17-78J1.1, DHX29, RP11-66N11.6, RP11-793H13.10, AC007562.1, DPYD, SLC5A4, POLR1G, EPN2, ZNF486, SGCA, LIMCH1, ACAP1, SDHDP1, MMRN2, RP11-114G11.3,
BCAS3, RASEF, RGS11, LZTFL1, DTNB, HAS2, TRPM7, IDS, ETAA1, CNTN4, CNTLN, TTPA, GGT6, RERG, SLC19A4P, CDY4P, ADAMTSL2, PRKD1, SMC3, ESYT3, DLEC1, IAH1, PTPRK, FAM90A25P, CDK10,
MYH2, TULP4, CD55, SPAG1, OAZ3, OCA2, RP11-146N23.1, USP54, PRB3, CCDC144CP, GUCY2C, RBM28, NAV3, TGM5, PPIL6, CTC-422A18.2, PPARD, DNAJC18, RIGI, MAPK8IP2, RGS22, ATP6V1B1, IYD, DNAH7, FGGY,
ZNF91, ABTB3, REV3L, CFAP299, DOCK8-AS1, NACAP8, EIF2S2P3, CAPN8, SEMG2, ZNF554, DRC5, PPP1R3G, LHFPL5, SLC25A36, SLC11A2, ZNF114, RPL30P9, C7, CATSPERQ, ODAD1, NDUFS5P1, CHST9, RP11-580J4.1, BEND2, STRIP1,
SELL, ZNF875, RP11-681H10.1, FMNL3, LSM11, TCF23, YWHAQP5, SDHAF4, OPRM1, MYLK, RBBP8, WSB1, SUMO2P8, ARSF, MRPS35P3, RFTN2, TERB1, OMG, ATP5MC2P3, GFRAL, CHRNB3, FTLP6, ORAI3, RP11-76H14.5, TMEM130,
PKD1L2, TUBB4BP4, FZD4, C1orf210, RNF14, FBXL21P, RBFOX3, MYOZ3, MINDY4, TMOD3, RP13-147D17.1, PRY, HERC2P10, AC011998.2, HMGB1P5, RBM17P3, PARGP1, OR2D3, KIAA1671, GLP1R, ZDHHC8BP, ATP5MGP7, RBM17P2, SNX19P2, TBC1D4,
TTC19, RPL21P5, SPPL3, PARP6, RP11-133N21.7, NODAL, AC019178.2, TMUB2, CLN5, NR5A2, RP11-477G18.2, ZNF713, AP000705.8, ATAD2B, AHI1, SYNPO2L, ETF1P1, CTB-20D2.1, TASP1, PCMTD1, ZNF716, ARL6, RSPH10B, DENND2C, TAS2R10
